# CD4 T cells, Gut

Organism: Homo sapiens
Source: singleCellBase
Tissue: Gut

Markers, PMID 32060101 (3):
- CD3D (CD3 delta subunit of T-cell receptor complex)
- CD4 (CD4 molecule)
- IL7R (interleukin 7 receptor)

Papers: Single-Cell Genomic Characterization Reveals the Cellular Reprogramming of the Gastric Tumor Microenvironment
